# EBF1 (EBF transcription factor 1)

Organism: Homo sapiens
Source: ChEA3 tissue library, colon
Content: genes co-expressed with the factor in samples of this tissue

Co-expressed genes (300):
CPEB1, PLEKHA3, ABC7-42418200C9.1, DAW1, AXL, GCM1, EMX2, KCNJ3, SRGAP2B, KLLN, BTN3A2, MLLT3, KCNJ2, DPPA4, CADM1, MARCHF6, GMFB, ZNF302, APOOL, GSG1L, FGF23, NCALD, DOCK7, JADE1, RAB12,
CELF4, RPL21P75, RP11-191A15.1, NOVA1, USP17L5, AC068657.2, EIF4HP1, NABP1, USP17L27, USP17L28, USP17L29, USP17L30, PCDH9, OR1C1, CT55, SLITRK2, NPM1P27, TFAP2C, RP4-559A3.7, FOXP1, RPS6KA6, DAAM1, DNMT3A, AC127070.1, KBTBD6,
TTC28, SAMD3, BMPR1B, AC016739.2, NEUROD1, AC083899.1, LRRC69, EFCAB12, CNGB1, HEPACAM, RP1-4G17.5, PAPPA2, SLC25A48, ABCA6, RBMS3, PDE4DIP, ERC1, OR8H3, NEGR1, LCLAT1, ABCA9, TBC1D7, ZFP91-CNTF, CTD-2335O3.2, WDR17,
SLC9B1, FAM76A, YWHAQP9, RP11-452D12.1, EFNA5, EEF1A1P5, SLITRK4, CTD-2008P7.7, FKBP9P1, RP11-1275J23.3, RP11-684B20.1, OR4C4P, OR2T4, SLC16A7, ZNF570, SYNE1, HMGB3P9, SORCS1, MAGI2, VGLL3, KRT18P13, NLGN1, RUNX1T1, ACSM6, ZNF333,
AMPH, ZNF566, RPL23AP33, OR13C6P, CNTLN, AF238378.7, AAK1, OR52T1P, CHMP1B2P, RNF152P1, RP11-486E2.1, DZIP1, ASPA, NFX1, ZNF542P, ULK2, PCDHGA10, NIPSNAP3B, ATAD3C, PABPC5, ATP8A2, LGI1, PRR13P5, CEP126, STARD9,
PRDM5, ARHGEF9, KCNE4, SLITRK5, LCMT2, ZNF835, ZNF844, LDB3, DSEL, RNF168, RP11-38O23.4, WNT2B, CACNA2D1, RP11-64B16.2, RPSAP36, SCRG1, SAMM50P1, NRXN3, GOLGA8Q, SLIT2, ZFP82, NTRK3, GS1-388B5.4, KLF8, COL24A1,
FOXP2, WHAMMP3, HOOK3, ZNF662, SLC1A6, COL28A1, RP11-475C16.1, ZNF605, DNAJB5P1, HNRNPH1P3, ZNF626, IRF2BPL, RP11-1J11.1, NPAP1, ABCB5, RP11-111A24.2, KIN, PLEKHA5, SULT1C5P, CNNM2, RP11-293F5.8, KIAA0825, CCDC144BP, RP11-571E6.4, ZNF568,
HMGN2P13, ZNF225, MRGPRG, FLACC1, CFAP251, CEP63, ZNF791, ZNF80, RP11-266L9.1, ZNF611, ACADL, ZBTB16, ZCWPW2, SLC7A14, OR52U1P, VSTM4, CCDC30, CSMD2, EFCAB5, AP3B2, RP11-81M19.1, PAGE3, ZNF432, PDCD6IPP2, RP11-74M13.4,
EVI5, KCNAB3, KB-288A10.17, PLEKHH2, MTND6P14, ZNF573, SYNE3, RHD, ZNF471, CCDC149, ZNF559, ACSS3, CTD-2554C21.2, DUSP19, RPH3A, PIK3C3, SCAND2P, PCDHA10, SERPINB10, SLC24A2, KRT8P3, JAKMIP2, DGKB, RP11-241F15.1, SP100,
CYP46A1, DYNC2H1, CTD-2651B20.5, PDE11A, GPR85, CKS1BP6, CLIP1, RP3-431P23.2, ZNF571, ZNF583, TIGD1, CST13P, PBX1, ZNF540, ZFP14, EFCAB10, NCAM2, ERVW-1, CDC20B, CDH18, NDUFA5P11, ZNF382, FBXO24, MIGA1, ADCY2,
CEP89, MYCBPAP, EBF2, RP11-455G16.1, ZNF660, RNF115, PDE1A, CPLANE1, AC004980.9, RPSAP2, CCDC144A, RP11-261C10.8, MYO3A, BCL11A, RGS22, UNC79, C1orf141, SOX11, NOS1, SPATA6L, LRRC2, ZNF529, DYNAP, TRMT9B, CGA,
EFHB, MPTX1, SPTLC3, ADAMTS4, SYN3, TECRL, DELEC1, AFF3, ZNF37BP, EFCAB6, KCNB1, HAUS1P3, TGM5, OR4A4P, BEND6, WHAMMP2, CYB5R5, FHAD1, ZNF615, CFL1P1, FGF13, NEK10, ZNF652, PPP5D1P, CYP20A1
